Organism: Homo sapiens
Source: Human Phenotype Ontology gene annotations

Genes with this phenotype in their diseases (2):
- ANO3 (anoctamin 3): Cranio-cervical dystonia with laryngeal and upper-limb involvement (ORPHA:420485, frequent)
- NOTCH2NLC (notch 2 N-terminal like C): essential tremor 6 (OMIM:618866, 24/197)

Phenotype: Vocal tremor
A wavering, unsteady voice that reflects involuntary and approximately sinusoidal oscillation of motor unit firings of laryngeal muscles. Vocal tremor results in low frequency modulations of voice frequency or amplitude and intermittent voice instability.
Identifier: HP:0012477
Synonyms: Shakey voice
Parent terms: is a Action tremor
